Organism: Homo sapiens
Source: Harmonizome dataset Pathway Commons Protein-Protein Interactions
Set type: interacting protein
Association: protein-protein associations from low-throughput or high-throughput protein-protein interaction data
Measurement: association by data aggregation

Genes (86):
MYH14 SPTAN1 H3-4 WBP4 GRK4 RPS11 TUBA8 RPL23A RPS5 GRK3 TUBB SLC25A3 HSP90AA1 MFAP4 ACTBL2 RPLP1 HNRNPUL2 KMT5C DHX9 MYLK2 SUPT16H RPS25 PFKP H2BC7 TUBA1B
TUBA4A RPL23 ACTB TUBA1C GRK6 GRK7 CAD EEF1A1 TNKS RPL30 RPS4Y1 RPLP0 TUBB6 HSPA5 SLC25A5 MATR3 RPS17 TUBA1A TUFM TUBB1 MYH9 RPL11 TUBB3 S100A2 GPRASP2
CBX3 RPS13 HNRNPU RHOBTB3 OFD1 XRCC5 CUL3 SSB HSPD1 MCM7 CAPNS1 RPL27A IQGAP1 RPS3 GRK1 GRK5 ACTC1 HSPA8 GTF2I SFPQ DNAJA1 RPL12 CALM1 XRCC6 PPP1CA
GPRASP1 TUBB2A HSP90AB1 CBX5 H2AC7 GRK2 RPS18 RPS15A RPS3A SPG7 H4C6

Gene set: HTR7
5-hydroxytryptamine (serotonin) receptor 7, adenylate cyclase-coupled. The neurotransmitter, serotonin, is thought to play a role in various cognitive and behavioral functions. The serotonin receptor encoded by this gene belongs to the superfamily of G protein-coupled receptors and the gene is a candidate locus for involvement in autistic disorder and other neuropsychiatric disorders. Three splice variants have been identified which encode proteins that differ in the length of their carboxy terminal ends. [provided by RefSeq, Jul 2008] (NCBI Entrez Gene Database, 3363)
Link: http://www.ncbi.nlm.nih.gov/gene/3363
